# KYSE-510

Organism: Homo sapiens
Source: Harmonizome dataset GDSC Cell Line Gene Expression Profiles
Set type: cell line
Association: gene-cell line associations by differential expression of gene across cell lines
Measurement: gene expression by microarray

disease: carcinoma, squamous cell (Cell Line Ontology, CLO_0007135)

High expression (97):
SMCHD1, ZNF271P, DHCR7, EIF2S1, NADSYN1, ENOSF1, USP14, PPFIA1, FGF21, RUVBL2, SNW1, MOCOS, MUC4, ZNF146, HEATR1, CPT1A, MFN2, EGLN2, YES1, RPRD1A, THOC1, METTL4, CYP2B7P, ZNF410, DENR,
POLD2, CTTN, EXT1, NAT10, PVT1, TRIM44, EIF3H, ZNF473, CHMP4A, PNKP, SNRPA1, PTPRK, TMEM40, ECI1, RDH16, SLC3A2, NDC80, ESR1, EGR4, WNT4, FADS3, JADE2, EIF3J, HNRNPU, APOL6,
MTRR, TIMM9, ATF3, MRPS10, GALNT1, ACACA, PSMD14, QTRT2, CNOT3, MLH3, FOSB, XRCC3, KTN1, KCNQ1DN, SLC52A1, PSME3, DDX3X, PIH1D1, RAP2B, API5, SLC7A5, ECH1, POLR2I, FAF2, CRCP,
PSEN1, PPP1R15A, TCOF1, BCL10, SF3B5, BCAT2, GCLC, SCARB1, DNPEP, TBP, ACAP2, DKC1, DCAF8, HNRNPK, SSRP1, TXNL4B, FANCE, PELP1, FJX1, CEL, FNTA, DCTD

Low expression (210):
ALAD, ZNF444, PLA2G15, CUL4B, NEURL1, ELSPBP1, ATF7, OXNAD1, FCN2, SLC2A5, SMARCA2, ZNF140, CCDC40, FRG1, MLLT10, HTR3A, NAG18, LAIR1, FAABTP, DKK2, ZNF507, GPHN, CD93, RS1, PBXIP1,
DCT, ZNF93, MACO1, GSTM4, LIG4, TGFB1I1, SEC23A, FMOD, TMEM50B, CUTA, SEC14L1, SMYD3, APOLD1, CYTH4, ANKRD46, MAEA, ERC1, UBE4A, SERGEF, CPB1, MDFIC, STN1, MRPS6, STAB2, TMCC2,
ZMAT3, PADI1, NR2F1, NLGN1, GPX3, PRPSAP1, H2BC5, CGA, SYNJ1, CYP2W1, APC, ZNF415, PSG6, OR2B2, B3GNT1, NFATC4, RHOH, FAM8A1, ZSCAN5A, ACTR1A, RBL2, TMX4, AGBL2, ROR1, ULK4,
SPAM1, GALK1, SAMHD1, ZNF286A, PTH1R, MPPE1, CYP2E1, P4HA1, MXD4, AP1S2, CACNB1, ARCN1, RHD, NTAN1, ARL15, SLC25A20, CD72, ZMYM3, SNRPN, POMT1, TSNAXIP1, DRD2, CIAO1, OR2J2, CADPS2,
ACOX1, FMO4, NOTCH4, KPNA5, LOC642236, TNFSF18, CYP2A6, PXMP4, RECQL4, MGMT, ABHD17A, FLNC, ZNF75D, HERC1, ATP6V1C1, UTY, C2CD2L, MTMR8, ANKRD12, TSC22D4, TMEM9B, LPL, VPS53, SLAMF7, EMX1,
PIAS2, ADAMTSL4, SLC3A1, SLC37A4, SIDT2, TBC1D2B, FCGR3B, CHST10, SYN2, CEP112, AGPAT1, CFAP74, SCD5, VAMP4, MEIS3P1, RFX5, BPGM, ACAD8, ZNF214, RRAGB, EFNB3, BHLHE41, ROCK1, NPRL2, RAB8B,
MOSPD3, JRK, HIPK1, LIN7B, PCLO, SLCO1A2, AVPR1A, LIN28A, NRP1, NARF, TRAF2, PSMG2, TUBA4B, FKBP5, ZNF91, ABHD14A, ZNF134, CYP4A11, PAAF1, ITGBL1, ALDH1A2, IL2RG, MYT1, LRRC23, PHTF1,
ATP10A, CBLN1, EPOR, SIGLEC6, CASR, TBCCD1, TAS2R16, ETV1, MRPL34, MYBPC3, ZNF443, ABT1, CRTC1, MINPP1, COMMD3, SLC5A1, FSD1, ZNF117, VAX2, HSD17B11, CAPRIN2, KCNQ2, PRDX2, PTPRB, PRRG1,
KIAA1654, CTPS2, CHST11, MYBPC1, UGT8, JAM3, TRIP4, ADAMTS7, BTN2A1, GPR4
